decreased splicing of long introns
Schizosaccharomyces pombe, PomBase single-locus phenotype annotations

A cellular process phenotype observed in the vegetative growth the occurrence of splicing of introns longer than about 45 nucleotides is decreased.

Identifier: FYPO:0003243
Synonyms: decreased splicing of long introns during vegetative growth; reduced splicing of long introns
Parent terms: is a decreased RNA splicing, via splicosome

Genes whose perturbation gives this phenotype (1):
- slu7 (splicing factor Slu7): slu7-2 (amino_acid_mutation, Knockdown, gel electrophoresis) PMID:23754748
